# primary autosomal recessive microcephaly 17

Organism: Drosophila melanogaster
Source: Alliance of Genome Resources disease annotations
Evidence codes: IEA electronic annotation

A primary autosomal recessive microcephaly that has material basis in homozygous or compound heterozygous mutation in the CIT gene on chromosome 12q24.

Associated genes (1):
- sti (sticky): implicated via orthology, IEA based on CIT (Hsa)

Identifier: DOID:0070288
Synonyms: CIT-RELATED CONDITION; MCPH17
Parent terms: is a autosomal recessive primary microcephaly
